Organism: Mus musculus
Source: SMPDB, Enrichment Map gene sets
Note: members projected from human orthologs

Genes (15):
Prps1l1 G6pdx Rpia Pgd Pgm1 Rbks Pfkl Aldoa Gpi1 Dera Fbp1 Pgls Rpe Tkt Taldo1

Pathway: Pentose Phosphate Pathway
Identifier: SMP0000031
